Organism: Homo sapiens
Source: Alliance of Genome Resources disease annotations
Evidence codes: IAGP association of genotype and phenotype

Associated genes (1):
- PCDH19 (protocadherin 19): implicated, IAGP

Disease: developmental and epileptic encephalopathy 9
A developmental and epileptic encephalopathy characterized by seizure onset in infancy and mild to severe intellectual impairment in females that has material basis in heterozygous mutation in the gene encoding protocadherin-19 (PCDH19) on chromosome Xq22.
Identifier: DOID:0060848
Synonyms: convulsive disorder and mental retardation; DEE9; early infantile epileptic encephalopathy 9; early infantile female-limited epilecptic encephalopathy; EFMR; EIEE9
Parent terms: is a X-linked dominant disease; is a developmental and epileptic encephalopathy; is a intellectual disability
